Organism: Homo sapiens
Source: GenCC gene-disease validity submissions

Genes (1):
- SPTB (spectrin beta, erythrocytic): strong (autosomal dominant, Labcorp Genetics (formerly Invitae)) PMID:8844207 PMID:26830532; strong (autosomal dominant, PanelApp Australia) PMID:7883966 PMID:8102379

Disease: hereditary spherocytosis type 2
Identifier: MONDO:0000913
